# Cardiovascular disease

Organism: Rattus norvegicus
Source: miEAA, MNDR mature

microRNAs (1):
- rno-miR-153-3p
